Tetraconazole
Homo sapiens, DSigDB

Evidence: PubChem bioassay activity

Targets (5):
- AHR (aryl hydrocarbon receptor): Potency 6.8171 uM; AhR Potency (uM) 6.81713 uM
- AR (androgen receptor): Potency 19.377 uM; Potency 68.1713 uM
- CYP19A1 (cytochrome P450 family 19 subfamily A member 1): Potency 7.6489 uM
- ESR1 (estrogen receptor 1): ER Potency (uM) 43.0132 uM; Potency 60.7578 uM
- NR3C1 (nuclear receptor subfamily 3 group C member 1)
